Disease: primary ovarian insufficiency 10
Species: Rattus norvegicus
Database: Alliance of Genome Resources disease annotations
Description: A primary ovarian insufficiency that is characterized by primary amenorrhea, hypergonadotropic ovarian insufficiency, and genomic instability in somatic cells and that has material basis in homozygous mutation in the MCM8 gene on chromosome 20p.
Identifier: DOID:0080867
Synonyms: MCM8-RELATED CONDITION; POF10; premature ovarian failure 10
Parent terms: is a autosomal recessive disease; is a primary ovarian insufficiency
Evidence codes: IEA electronic annotation

Associated genes (1):
- Mcm8 (minichromosome maintenance 8 homologous recombination repair factor): implicated via orthology, IEA based on MCM8 (Hsa)
